# 2',3'-cyclic-nucleotide 2'-phosphodiesterase activity

Organism: Saccharomyces cerevisiae S288C
Source: Gene Ontology annotations
Aspect: molecular function
Evidence codes: IDA direct assay

Catalysis of the reaction: nucleoside 2',3'-cyclic phosphate + H2O = nucleoside 3'-phosphate.

Genes annotated directly (1):
- USB1 (phosphoric diester hydrolase): enables, IDA PMID:28887445

Identifier: GO:0008663
Parent terms: is a cyclic-nucleotide phosphodiesterase activity
